# ubiquinone biosynthetic process

Organism: Bos taurus
Source: Gene Ontology annotations
Aspect: biological process
Evidence codes: IBA biological aspect of ancestor; IEA electronic annotation; ISS sequence or structural similarity

The chemical reactions and pathways resulting in the formation of ubiquinone, a lipid-soluble electron-transporting coenzyme.

Genes annotated directly (9):
- PDSS2 (decaprenyl diphosphate synthase subunit 2): involved in, IEA
- RTN4IP1 (reticulon 4 interacting protein 1): involved in, IBA; IEA
- COQ8A (coenzyme Q8A): involved in, ISS; IBA; IEA
- FDXR (ferredoxin reductase): acts upstream of positive effect, ISS
- COQ2 (coenzyme Q2, polyprenyltransferase): involved in, IBA; IEA; ISS
- PDSS1 (decaprenyl diphosphate synthase subunit 1): involved in, IEA
- FDX2 (ferredoxin 2): acts upstream of positive effect, ISS
- UBIAD1 (UbiA prenyltransferase domain containing 1): involved in, IEA
- NDUFA9 (NADH:ubiquinone oxidoreductase subunit A9): involved in, IBA

Genes annotated directly: involved in, IEA; ISS; IBA (6):
COQ3, COQ4, COQ5, COQ6, COQ7, COQ9

Identifier: GO:0006744
Synonyms: coenzyme Q biosynthesis; coenzyme Q biosynthetic process; ubiquinone anabolism; ubiquinone biosynthesis; ubiquinone formation; ubiquinone synthesis
Parent terms: is a ubiquinone metabolic process; is a quinone biosynthetic process
